Disease: hemochromatosis type 3
Species: Homo sapiens
Database: Alliance of Genome Resources disease annotations
Description: A hemochromatosis that has material basis in homozygous or compound heterozygous mutation in the TFR2 gene on chromosome 7q22.
Identifier: DOID:0111030
Synonyms: Hemochromatosis due to defect in transferrin receptor 2; hereditary hemochromatosis type 3; HFE3; TFR2-RELATED CONDITION; TFR2-related hemochromatosis
Parent terms: is a hemochromatosis
Evidence codes: IAGP association of genotype and phenotype; IEA electronic annotation

Associated genes (1):
- TFR2 (transferrin receptor 2): implicated, IAGP | implicated via orthology, IEA based on Tfr2 (Mmu), Tfr2 (Rno), tfr2 (Dre)
